Organism: Mus musculus
Source: TransmiR v3, ChIP-seq

Level 1: binding at a predicted promoter (1):
- mmu-mir-6236

Level 2: binding at a promoter supported by high-throughput data (2):
mmu-mir-6966, mmu-mir-7068

Transcription factor: E4f1 (E4F transcription factor 1)
